Organism: Homo sapiens
Source: KEA3, GTEx.coexp library
Content: genes co-expressed with the kinase across GTEx samples

Co-expressed genes (300):
A4GALT, AASS, ABCA6, ABCA9, ABCC9, ABL1, ACACB, ACKR1, ACKR3, ACOT9, ADAMTS15, ADAMTS9, ADAMTS9-AS2, ADAMTSL4, ADCY3, ADCY4, ADGRL4, ADH1B, AFAP1L1, AFF1, AGTR1, AIDA, ANGPTL1, ANGPTL2, ANO6,
ANTXR2, AOC3, APOL3, APOLD1, ARHGAP10, ARHGAP29, ARHGAP31, ARHGAP42, ARHGAP6, ARHGEF15, ARID5B, ARL13B, ARNT, ATF7, ATL3, AVPR2, BMPR1A, BNIP2, C1S, CALCOCO2, CAPN7, CAPZA2, CAV1, CAV2, CAVIN1,
CAVIN2, CBLB, CCDC50, CCDC69, CD34, CD36, CD93, CDC73, CDYL, CEBPD, CEP68, CHRDL1, CLEC14A, CMAHP, CNTNAP3B, COL15A1, COL4A1, COL4A2, COL4A2-AS1, COPZ2, CPNE8, CRTC3, CRYBG3, CSDE1, CWF19L2,
CYBRD1, CYYR1, DCUN1D3, DENND4C, DENND6A, DIAPH2, DICER1, DIPK2B, DMD, DOCK11, EBF1, EBF2, EBF3, ECSCR, EGFLAM, EHD2, EIF4EBP2, ELF2, EOGT, EPC2, EPS8, ERCC6L2, ERG, ESYT1, ESYT2,
EVA1C, EVC2, FAM110D, FAM124B, FAM162B, FAM241A, FBXL3, FCHO2, FERMT2, FGD5, FGF10, FGF7, FHIP2A, FHL1, FKBP5, FOXJ2, FOXJ3, FOXN3, FOXO1, FOXO3, FTX, FYCO1, FZD4, GABPA, GALNT15,
GARRE1, GHR, GINM1, GJA4, GPX3, GSN, GTF2IRD2B, HBP1, HID1-AS1, HSPG2, IL6ST, IMMP2L, INHBB, INO80D, ITGA7, JAK1, KANK2, KCTD12, KCTD9, KIF13A, KLF11, KLF6, KLF7, KLF9, KLHL20,
KLHL24, LAMA2, LAMC1-AS1, LATS2, LEPROT, LHFPL6, LIFR, LIMS1, LINC02185, LINC02202, LRRFIP1, LSM14A, MAN1A1, MAP3K20, MAP4K3, MAP7D3, MBNL1, MCMBP, MED13L, MEF2A, MITF, MKLN1, MMGT1, MMRN2, MOCS1,
MRTFB, MTR, MYCT1, MYO1C, MYSM1, NEDD9, NEURL1B, NHLRC2, NID1, NOD1, OSMR, OSTM1, PALMD, PARD3B, PARVA, PBRM1, PEAR1, PHC3, PHLDB2, PICALM, PIK3CA, PLPP1, PLSCR4, PNRC1, PODN,
PPP6R3, PRICKLE2-AS1, PRKAA1, PRXL2C, PTPN12, PTPRG, PTPRM, RAI2, RAMP2-AS1, RAP2C-AS1, RBMS1, RBMS2, RBMS3, RBPMS, RC3H2, REM1, RERE, RHOQ, RNF217, RO60, ROCK1, ROCK2, RPGR, RYK, SAMHD1,
SAV1, SBDS, SCAF8, SEC24B, SEPTIN10, SERPING1, SESTD1, SETBP1, SETD7, SH3D19, SHE, SHPRH, SIAH1, SLC12A4, SLC66A1LP, SLC7A6, SMAD2, SMAD4, SMARCE1, SNTB2, SNX13, SNX9, SORBS1, SOS1, SOX17,
SP3, SPAAR, SPRY1, SPSB1, SRPX, STAG1, STAT3, STAT5A, STEAP4, STK3, STOM, STON1, SWAP70, SYF2, TACC1, TBC1D15, TCF7L1, TEAD1, TEAD2, TGFBR2, TGFBR3, TIE1, TIMP3, TMEM109, TMEM255B,
TMTC1, TNS2, TOR1AIP1, TRIP10, TSTD2, TTC28, UACA, UBE2Q2P1, UBR1, UTRN, UVRAG, VEZF1, VWF, WWTR1, YAP1, ZBTB16, ZBTB8A, ZC3H7A, ZKSCAN8, ZNF343, ZNF354B, ZNF366, ZNF383, ZNF639, ZNF791

Kinase: HIPK3 (homeodomain interacting protein kinase 3)
